Compound: CHEMBL1970317
Species: Homo sapiens
Database: DSigDB
Evidence: kinase inhibitor profiling, Roche panel

Targets (11):
- ABL1 (ABL proto-oncogene 1, non-receptor tyrosine kinase): Ki 1.99526 nM
- AURKA (aurora kinase A): Ki 3.98107 nM
- BLK (BLK proto-oncogene, Src family tyrosine kinase): Ki 3.16228 nM
- CSF1R (colony stimulating factor 1 receptor): Ki 1.99526 nM
- FLT3 (fms related receptor tyrosine kinase 3): Ki 1.25893 nM
- FYN (FYN proto-oncogene, Src family tyrosine kinase): Ki 10.0 nM
- KDR (kinase insert domain receptor): Ki 5.01187 nM
- LCK (LCK proto-oncogene, Src family tyrosine kinase): Ki 1.58489 nM
- LYN (LYN proto-oncogene, Src family tyrosine kinase): Ki 6.30957 nM
- MAP4K5 (mitogen-activated protein kinase kinase kinase kinase 5): Ki 1.58489 nM
- MET (MET proto-oncogene, receptor tyrosine kinase): Ki 7.94328 nM
